Organism: Homo sapiens
Source: Enrichr library Virus-Host PPI P-HIPSTer 2020
Set type: human proteins that interact, or are predicted to interact, with a virus or viral protein
Resource: http://phipster.org/

Genes (49):
ABL1, APP, ATM, BAG3, BRCA1, CBX5, CD8A, CDK2, CTNNB1, CUL1, DIAPH1, ELAVL1, ENAH, EP300, ESR1, EVL, EZR, FASLG, FN1, GRB2, HSP90AA1, HSP90AB1, LILRB1, NPM1, PFAS,
PLEC, SFN, SQSTM1, SRC, SRPK2, STAT1, STAT3, SUMO2, TAP2, TERF1, TERF2, TK1, TP53, TRAF2, TRIB3, VARS1, VCAM1, VCP, YWHAB, YWHAE, YWHAG, YWHAH, YWHAQ, YWHAZ

Gene set: Norovirus Hu/GII.4/CHDC2094/1974/US full_polyprotein 1..1699
